# aspartate-tRNA ligase activity

Organism: Candida albicans SC5314
Source: Gene Ontology annotations
Aspect: molecular function
Evidence codes: IBA biological aspect of ancestor

Catalysis of the reaction: ATP + L-aspartate + tRNA(Asp) = AMP + diphosphate + L-aspartyl-tRNA(Asp).

Genes annotated directly (2):
- CAALFM_C104030WA (aspartate--tRNA ligase): enables, IBA
- DPS1-1 (aspartate--tRNA ligase): enables, IBA

Identifier: GO:0004815
Synonyms: aspartyl-tRNA synthetase activity
Parent terms: is a aminoacyl-tRNA ligase activity
